Organism: Homo sapiens
Source: ChEA3 tissue library, hematopoietic
Content: genes co-expressed with the factor in samples of this tissue

Co-expressed genes (300):
SBK3, SLC4A2, MAPK15, SEPTIN5, FSCN1, PRRC2A, TMUB1, ADAMTSL4, VARS1, CCDC106, LTBP4, PIEZO1, RPS2, ICAM5, OPLAH, BAG6, PKP3, RAC3, YDJC, HMGA1, ZNF598, MAGEA12, ABCA3, DVL1, EEF2,
KISS1R, TRAF7, LONP1, HMGA1P1, PTP4A3, NACC1, DGCR2, ITPKA, REEP6, PBX2, NELFB, CTC-360G5.8, ACTN4, GJD3, CELSR2, GAGE12C, GAGE12D, PYCR1, COLGALT2, NFKBIL1, LINGO1, ZDHHC8, ESRRA, ATXN2L, ARVCF,
GANAB, MAGEA2, PRAME, RCOR2, JAG2, MAGEA9B, GRIN2D, FLNC, PLCG1, MAGEA2B, HOXB9, ABL1, ELK1, SCAF1, UBE2S, CTXN1, ROR2, KDM5C, KSR1, RP11-5A19.5, FBXL19, AFDN, USP20, SLC25A1, MTSS2,
HEPH, TGFB1, VAT1, TSC22D4, PPM1F, PKN1, HYOU1, ALDH1A2, NOTUM, FURIN, ERF, ARHGEF2, SEPTIN8, MGAT4B, DCAF15, MAGEA6, FDXR, SDF4, INPPL1, SESN2, CAPN15, DIAPH1, LMTK3, ZNF768, PHF19,
GOLGA2P7, NSMF, CBARP, LSM14B, ZBED10P, HIRA, RP13-77O11.8, SSX15P, DUSP13B, RP11-343C2.11, AJM1, E2F6P4, VPS37D, ARHGAP39, ADAMTS14, KLK13, ZNF865, ATN1, ESYT1, MED15, PCYT2, NUCB1, CCDC188, CNOT3, CBS,
TLE5, PCSK4, MTA1, PIM1, MMP15, LRFN4, ABCB10P3, PTBP1, UBE2M, DAZAP1, SOHLH1, SREBF2, STK40, LRP5, RP11-805F19.4, EIF4H, PRR12, NKX3-2, ECI1, CD164L2, CTAG2, ALX3, HBZP1, PSMD3, SF3A2,
RYR1, KLHL17, CDH24, PPP6R1, SYNGR3, HAPLN2, DDIT4, GNB2, HSF1, GTF2H4, PGAP6, ATP1A1, AKT1, TRGV6, SCRIB, KLF16, TMC6, KHSRP, FOXP4, MAZ, HDGF, SND1, EGFL7, PKD1P5, ABHD16B,
FOXL2, CIZ1, CORO1B, KRABD3, GAGE2A, RBM42, SLC1A5, CKB, MSN, REXO1, ZNF777, ME1, SCYL1, SP6, RP11-815J4.7, AP1S1, UNC13D, NHERF2, FOXA2, RALY, HNRNPL, ST3GAL4, CAPN1, SIPA1L2, LZTR1,
ATXN7L3, TELO2, CALM3, UBE2SP2, AMH, SYNGAP1, SSBP4, KCNH2, MAGEC1, PPFIA3, GAL, NFE2L1, AGRN, DNM2, GAGE2E, CLIC1, SREBF1, CHAC1, GBX2, SLC6A6, ASNS, TMEM129, AC005077.14, S100A1, DDX39B,
GDF1, YKT6, SNAPC2, GAGE12F, GAGE12G, RAB40C, DGKZ, HIC2, B4GALNT4, PLXNA1, SPINDOC, LZTS2, JUP, SIX5, MAGEA3, DLG4, NDOR1, CDC34, NOC2L, SLC39A7, MBOAT7, PRX, ISY1-RAB43, TBKBP1, AARS1,
ARHGDIA, RAB35, PACSIN2, POU4F1, STAT5B, SPATC1L, KRT18, CIMAP1D, CPLANE2, SENP3, INO80E, FLNA, UBALD1, RPS2P5, ATAD3A, MAGEA1, PNPLA2, ARHGEF25, HNRNPUL1, CCNO, PTPN23, FLOT1, PLCB3, CCDC71L, NEURL4,
LASP1, SPTBN2, STRN4, WDTC1, SLC52A2, RAB5C, AP3D1, VCX3A, IGF2BP1, U2AF2, ANKRD63, SH3BP5L, TTLL12, TRIB3, GRIK5, CUL7, ANAPC2, TMEM54, SMG5, MAGEB16, NDRG1, BOP1, KRT8, SNTA1, FASN

Transcription factor: MYRF (myelin regulatory factor)
